Organism: Danio rerio
Source: FishEnrichr library GO Biological Process 2018
Set type: genes annotated to a Gene Ontology biological process

Genes (45):
- her5 (hairy-related 5)
- ccnl1b (cyclin L1b)
- cdkn1bb (cyclin dependent kinase inhibitor 1Bb)
- ccnd3 (cyclin D3)
- ccnjl (cyclin J like)
- ccng2 (cyclin G2)
- si:ch211-152f23
- ccna2 (cyclin A2)
- cdc25d (cell division cycle 25 homolog d)
- si:ch211-132b12
- ccnj (cyclin J)
- zgc:162255 (zgc:162255)
- ccne1 (cyclin E1)
- ccnt2b (cyclin T2b)
- tp53 (tumor protein p53)
- ccnd2a (cyclin D2, a)
- dusp3a (dual specificity phosphatase 3a)
- cdc25b (cell division cycle 25B)
- hsp90ab1 (heat shock protein 90 alpha family class B member 1)
- ccnh (cyclin H)
- ccnyl1 (cyclin Y like 1)
- ccng1 (cyclin G1)
- ccnb3 (cyclin B3)
- cks2 (CDC28 protein kinase regulatory subunit 2)
- mdm2 (MDM2 proto-oncogene)
- ccny (cyclin Y)
- ccno (cyclin O)
- cks1b (CDC28 protein kinase regulatory subunit 1B)
- ccnl1a (cyclin L1a)
- brca2 (BRCA2 DNA repair associated)
- ccnb1 (cyclin B1)
- ccni2 (cyclin I family, member 2)
- ccnd2b (cyclin D2, b)
- ccnt2a (cyclin T2a)
- cdkn1ba (cyclin dependent kinase inhibitor 1Ba)
- ccnb2 (cyclin B2)
- ccni (cyclin I)
- ccnd1 (cyclin D1)
- ccna1 (cyclin A1)
- ccnc (cyclin C)
- ccnk (cyclin K)
- ccne2 (cyclin E2)
- ccnt1 (cyclin T1)
- dusp3b (dual specificity phosphatase 3b)
- ccnf (cyclin F)

Gene list: positive regulation of cell cycle (GO:0045787)
